negative regulation of translation involved in gene silencing by mirna
Homo sapiens, Harmonizome dataset GO Biological Process Annotations

The process in which microRNAs (miRNAs) block the translation of target mRNAs into proteins. Once incorporated into a RNA-induced silencing complex (RISC), a miRNA will typically repress translation if the miRNA imperfectly base-pairs with the 3' untranslated regions of target mRNAs. (Gene Ontology, GO_0035278)

Link: http://amigo.geneontology.org/amigo/term/GO:0035278
Set type: biological process
Association: gene-biological process associations from curated gene annotations
Measurement: association by literature curation

Genes (9):
AGO1, AGO2, AGO3, AGO4, RBM4, TNRC6A, TNRC6C, TRIM71, ZFP36
